craniosynostosis 2
Danio rerio, Alliance of Genome Resources disease annotations

A craniosynostosis characterized by a highly variable craniosynostosis with frontal bossing, turribrachycephaly and cloverleaf skull anomaly that has material basis in heterozygous mutation in the MSX2 gene on chromosome 5q35.

Identifier: DOID:0061009
Synonyms: craniosynostosis, Boston-type; craniosynostosis, type 2; craniosynostosis, Warman-type; CRS2; CSB; Warman-Mulliken-Hayward syndrome
Parent terms: is a autosomal dominant disease; is a visual epilepsy; is a syndrome; is a craniosynostosis
Evidence codes: IEA electronic annotation

Associated genes (2):
- msx2a (muscle segment homeobox 2a): implicated via orthology, IEA based on MSX2 (Hsa)
- msx2b (muscle segment homeobox 2b): implicated via orthology, IEA based on MSX2 (Hsa)
